GO term: mitochondrial tRNA pseudouridine synthesis
Species: Gallus gallus
Database: Gene Ontology annotations
Description: The intramolecular conversion of uridine to pseudouridine in a mitochondrial tRNA molecule.
Identifier: GO:0070902
Parent terms: is a tRNA pseudouridine synthesis; is a mitochondrial tRNA modification
Aspect: biological process
Evidence codes: IEA electronic annotation

Genes annotated directly (2):
- RPUSD4 (RNA pseudouridylate synthase domain containing 4): involved in, IEA
- TRUB2 (TruB pseudouridine synthase family member 2): involved in, IEA
